Relations of Homo sapiens SEH1L in curated interaction databases, through Pathway Commons

SEH1L interacts with AAAS (IntAct/BioGRID) [PMID 26496610]; AAGAB (IntAct) [PMID 28877994]; AAK1 (IntAct) [PMID 28877994]; AASDHPPT (IntAct) [PMID 28877994]; ABLIM1 (IntAct) [PMID 28877994]; ACAA1 (IntAct) [PMID 28877994]; ACAT1 (IntAct) [PMID 28877994]; ACLY (IntAct) [PMID 28877994]; ACP3 (BioGRID) [PMID 24981860]; ACTC1 (IntAct) [PMID 28877994]; ACTG1 (IntAct) [PMID 28877994]; ACTL8 (IntAct) [PMID 28877994]; ACTN1 (IntAct) [PMID 28877994]; ACTN4 (IntAct) [PMID 28877994]; ACTR1A (IntAct) [PMID 28877994]; ACTR1B (BioGRID) [PMID 22863883]; ACTR2 (IntAct) [PMID 28877994]; ACTR3 (IntAct) [PMID 28877994]; ADA (IntAct) [PMID 28877994]; ADD1 (IntAct) [PMID 28877994]; ADD3 (IntAct) [PMID 28877994]; ADIPOQ (BioGRID) [PMID 33961781]; ADRM1 (IntAct) [PMID 28877994]; AGO2 (IntAct) [PMID 28877994]; AHCTF1 (IntAct) [PMID 24315095].
SEH1L interacts with AHCY (IntAct) [PMID 28877994]; AHNAK (IntAct) [PMID 28877994]; AHSA1 (IntAct) [PMID 28877994]; AIMP1 (IntAct) [PMID 28877994]; AIMP2 (IntAct) [PMID 28877994]; ALDOA (IntAct) [PMID 28877994]; ALPG (IntAct) [PMID 28877994]; ALPI (IntAct) [PMID 28877994]; AMBRA1 (BioGRID) [PMID 37689310]; ANXA2 (IntAct) [PMID 28877994]; ANXA7 (IntAct) [PMID 28877994]; AP1B1 (IntAct) [PMID 28877994]; AP1G1 (IntAct) [PMID 28877994]; AP1M1 (IntAct) [PMID 28877994]; AP1M2 (IntAct) [PMID 28877994]; AP2A1 (IntAct) [PMID 28877994]; AP2A2 (IntAct) [PMID 28877994]; AP2B1 (IntAct) [PMID 28877994]; AP2M1 (IntAct) [PMID 28877994]; APOBEC3F (IntAct) [PMID 28877994]; APOE (IntAct) [PMID 28877994]; ARFGAP1 (IntAct) [PMID 28877994]; ARPC1A (IntAct) [PMID 28877994]; ARPC1B (IntAct) [PMID 28877994]; ARPC2 (IntAct) [PMID 28877994].
SEH1L interacts with ASH2L (IntAct) [PMID 28877994]; ATG16L1 (BioGRID) [PMID 30196744]; ATP1A1 (IntAct) [PMID 28877994]; ATP1B3 (IntAct) [PMID 28877994]; ATP6AP1 (IntAct) [PMID 28877994]; ATP6V0A1 (IntAct/BioGRID) [PMID 21988832, 28877994]; ATP6V0D1 (IntAct) [PMID 28877994]; ATP6V1A (IntAct) [PMID 28877994]; ATP6V1C1 (IntAct) [PMID 28877994]; ATXN2L (IntAct) [PMID 28877994]; ATXN3 (BioGRID) [PMID 29111377]; AURKA (IntAct) [PMID 28877994]; AZGP1 (BioGRID) [PMID 24981860]; BAG5 (IntAct) [PMID 28877994]; BASP1 (IntAct) [PMID 28877994]; BECN1 (IntAct/BioGRID) [PMID 20562859]; BGLAP (BioGRID) [PMID 33961781]; BIN1 (IntAct) [PMID 28877994]; BMP2K (IntAct) [PMID 28877994]; BOD1L1 (IntAct) [PMID 28877994]; BST2 (IntAct) [PMID 28877994]; BUB1 (IntAct/BioGRID) [PMID 26496610]; BUB3 (IntAct) [PMID 28877994]; BZW1 (IntAct) [PMID 28877994]; C10orf88 (IntAct) [PMID 28877994].
SEH1L interacts with C1QBP (IntAct) [PMID 28877994]; C1orf198 (IntAct) [PMID 28877994]; C1orf35 (IntAct) [PMID 28877994]; CADM1 (IntAct) [PMID 28877994]; CALCOCO1 (IntAct) [PMID 28877994]; CALCOCO2 (IntAct) [PMID 28877994]; CALD1 (IntAct) [PMID 28877994]; CALR (IntAct) [PMID 28877994]; CAPRIN1 (IntAct) [PMID 28877994]; CAPZA1 (IntAct) [PMID 28877994]; CAPZA2 (IntAct) [PMID 28877994]; CASK (IntAct) [PMID 28877994]; CASTOR2 (BioGRID) [PMID 35831314]; CCAR2 (IntAct) [PMID 28877994]; CCDC102B (IntAct/BioGRID) [PMID 28514442]; CCNF (BioGRID) [PMID 36114006]; CCNY (IntAct) [PMID 28877994]; CCT3 (IntAct/BioGRID) [PMID 26496610, 28877994]; CCT4 (IntAct/BioGRID) [PMID 26496610]; CCT5 (IntAct/BioGRID) [PMID 26496610, 28877994]; CCT6A (IntAct) [PMID 28877994]; CCT7 (IntAct/BioGRID) [PMID 26496610]; CCT8 (IntAct) [PMID 28877994]; CD2AP (IntAct) [PMID 28877994]; CD55 (IntAct) [PMID 28877994].
SEH1L interacts with CDC5L (IntAct/BioGRID) [PMID 20467437]; CDCA3 (IntAct) [PMID 28877994]; CDH1 (IntAct) [PMID 28877994]; CEBPA (IntAct) [PMID 28877994]; CFL1 (IntAct) [PMID 28877994]; CGN (IntAct) [PMID 28877994]; CHM (IntAct) [PMID 19615732]; CHMP4B (IntAct) [PMID 28877994]; CHORDC1 (IntAct) [PMID 28877994]; CIAO1 (IntAct) [PMID 28877994]; CIAPIN1 (IntAct) [PMID 28877994]; CKAP4 (IntAct) [PMID 28877994]; CKB (IntAct) [PMID 28877994]; CLDND1 (IntAct) [PMID 28877994]; CLINT1 (IntAct) [PMID 28877994]; CLNS1A (IntAct) [PMID 28877994]; CLTA (IntAct) [PMID 28877994]; CLTB (IntAct) [PMID 28877994]; CLTC (IntAct) [PMID 28877994]; CLU (IntAct) [PMID 28877994]; CMAS (IntAct) [PMID 28877994]; CNN2 (IntAct) [PMID 28877994]; CNN3 (IntAct) [PMID 28877994]; CNP (IntAct) [PMID 28877994]; CNTN4 (IntAct) [PMID 28877994].
SEH1L interacts with COBL (IntAct) [PMID 28877994]; COBLL1 (IntAct) [PMID 28877994]; COPG1 (IntAct) [PMID 28877994]; COPS3 (IntAct) [PMID 28877994]; COPS4 (IntAct) [PMID 28877994]; COPS5 (IntAct/BioGRID) [PMID 21145461]; CORO1B (IntAct) [PMID 28877994]; CORO1C (IntAct) [PMID 28877994]; CPNE1 (IntAct) [PMID 28877994]; CPSF3 (IntAct) [PMID 28877994]; CRACD (IntAct) [PMID 28877994]; CRKL (IntAct) [PMID 28877994]; CRYAA (BioGRID) [PMID 24453475]; CRYAB (IntAct/BioGRID) [PMID 26186194, 28514442]; CSNK1A1 (IntAct) [PMID 28877994]; CSNK1D (IntAct) [PMID 28877994]; CSNK1G3 (IntAct) [PMID 28877994]; CSNK2A1 (IntAct) [PMID 28877994]; CTNNA1 (IntAct) [PMID 28877994]; CTNNB1 (IntAct) [PMID 28877994]; CTNND1 (IntAct) [PMID 28877994]; CTTN (IntAct) [PMID 28877994]; CXADR (IntAct) [PMID 28877994]; CXCL1 (BioGRID) [PMID 33961781]; CXXC1 (IntAct) [PMID 28877994].
SEH1L interacts with DAB2 (IntAct) [PMID 28877994]; DBN1 (IntAct) [PMID 28877994]; DCAF7 (IntAct) [PMID 28877994]; DCP1A (IntAct) [PMID 28877994]; DCP1B (IntAct) [PMID 28877994]; DCPS (BioGRID) [PMID 29478914]; DCTN2 (BioGRID) [PMID 22863883]; DCTN4 (BioGRID) [PMID 22863883]; DCUN1D3 (IntAct) [PMID 28877994]; DDX1 (IntAct) [PMID 28877994]; DDX17 (IntAct) [PMID 28877994]; DDX20 (IntAct) [PMID 28877994]; DDX21 (IntAct) [PMID 28877994]; DDX3X (IntAct) [PMID 28877994]; DDX41 (IntAct) [PMID 28877994]; DDX42 (IntAct) [PMID 28877994]; DDX5 (IntAct) [PMID 28877994]; DDX6 (IntAct) [PMID 28877994]; DENND1A (IntAct) [PMID 28877994]; DHCR7 (IntAct) [PMID 28877994]; DHPS (IntAct) [PMID 28877994]; DHX15 (IntAct) [PMID 28877994]; DICER1 (IntAct) [PMID 28877994]; DLG1 (IntAct) [PMID 28877994]; DLST (IntAct) [PMID 28877994].
SEH1L interacts with DNAAF8 (IntAct/BioGRID) [PMID 28514442]; DNAJA1 (IntAct) [PMID 28877994]; DNAJA2 (IntAct) [PMID 28877994]; DNAJA3 (IntAct) [PMID 28877994]; DNAJB1 (IntAct) [PMID 28877994]; DNAJB11 (IntAct) [PMID 28877994]; DNAJB12 (IntAct) [PMID 28877994]; DNAJB2 (IntAct/BioGRID) [PMID 28877994, 33957083]; DNAJB3 (BioGRID) [PMID 33957083]; DNAJB8 (BioGRID) [PMID 33957083]; DNMBP (IntAct) [PMID 28877994]; DOT1L (BioGRID) [PMID 35850772]; DPP4 (IntAct) [PMID 28877994]; DRG1 (IntAct) [PMID 28877994]; DSG2 (IntAct) [PMID 28877994]; DSP (IntAct) [PMID 28877994]; DYRK2 (IntAct) [PMID 32707033]; EDC3 (IntAct) [PMID 28877994]; EDC4 (IntAct) [PMID 28877994]; EEF1A1 (IntAct) [PMID 28877994]; EEF1D (IntAct) [PMID 28877994]; EEF1G (IntAct) [PMID 28877994]; EEF2 (IntAct) [PMID 28877994]; EGLN3 (IntAct/BioGRID) [PMID 26972000]; EHD1 (IntAct) [PMID 28877994].
SEH1L interacts with EIF2S1 (IntAct) [PMID 28877994]; EIF3A (IntAct) [PMID 28877994]; EIF3B (IntAct) [PMID 28877994]; EIF3D (IntAct) [PMID 28877994]; EIF3G (IntAct) [PMID 28877994]; EIF3H (IntAct) [PMID 28877994]; EIF3I (IntAct) [PMID 28877994]; EIF3J (IntAct) [PMID 28877994]; EIF3M (IntAct) [PMID 28877994]; EIF4A1 (IntAct) [PMID 28877994]; EIF4A3 (IntAct) [PMID 28877994]; EIF4B (IntAct) [PMID 28877994]; EIF4ENIF1 (IntAct) [PMID 28877994]; ELAVL1 (IntAct/BioGRID) [PMID 19322201, 28877994]; EMD (IntAct) [PMID 28877994]; EML4 (IntAct) [PMID 28877994]; EMP2 (IntAct) [PMID 28877994]; EPB41L1 (IntAct) [PMID 28877994]; EPB41L2 (IntAct) [PMID 28877994]; EPB41L5 (IntAct) [PMID 28877994]; EPCAM (IntAct) [PMID 28877994]; EPN1 (IntAct) [PMID 28877994]; EPN3 (IntAct) [PMID 28877994]; EPRS1 (IntAct) [PMID 28877994]; EPS15 (IntAct) [PMID 28877994].
SEH1L interacts with EPS15L1 (IntAct) [PMID 28877994]; EPS8L2 (IntAct) [PMID 28877994]; EPSTI1 (IntAct) [PMID 28877994]; ERAL1 (IntAct) [PMID 28877994]; ERLIN1 (IntAct) [PMID 28877994]; ERLIN2 (IntAct) [PMID 28877994]; ERP44 (IntAct) [PMID 28877994]; EXOSC7 (IntAct) [PMID 28877994]; EXOSC8 (IntAct) [PMID 28877994]; EYA4 (BioGRID) [PMID 28675297]; EZR (IntAct) [PMID 28877994]; FAF1 (BioGRID) [PMID 28443643]; FAM131B (IntAct/BioGRID) [PMID 28514442]; FAM221A (IntAct) [PMID 28877994]; FARP1 (IntAct) [PMID 28877994]; FASN (IntAct) [PMID 28877994]; FBXO22 (IntAct) [PMID 28877994]; FCHO2 (IntAct) [PMID 28877994]; FDFT1 (IntAct) [PMID 28877994]; FGFR1 (BioGRID) [PMID 36736316]; FGFR2 (BioGRID) [PMID 36736316]; FGFR3 (BioGRID) [PMID 36736316]; FGFR4 (BioGRID) [PMID 36736316]; FH (IntAct) [PMID 28877994]; FLII (IntAct) [PMID 28877994].
SEH1L interacts with FLNA (IntAct) [PMID 28877994]; FLOT1 (IntAct) [PMID 28877994]; FLOT2 (IntAct) [PMID 28877994]; FMNL2 (IntAct) [PMID 28877994]; FMR1 (IntAct) [PMID 28877994]; FN3K (IntAct) [PMID 28877994]; FOLR1 (IntAct) [PMID 28877994]; FUS (IntAct) [PMID 28877994]; FXR1 (IntAct) [PMID 28877994]; G3BP1 (IntAct) [PMID 28877994]; G3BP2 (IntAct) [PMID 28877994]; GAK (IntAct) [PMID 28877994]; GANAB (IntAct) [PMID 28877994]; GAPDH (IntAct) [PMID 28877994]; GDI2 (IntAct) [PMID 28877994]; GEMIN2 (IntAct) [PMID 28877994]; GEMIN4 (IntAct) [PMID 28877994]; GEMIN5 (IntAct) [PMID 28877994]; GEMIN8 (IntAct) [PMID 28877994]; GGH (IntAct) [PMID 28877994]; GIPC1 (IntAct) [PMID 28877994]; GJA1 (IntAct) [PMID 28877994]; GLDC (IntAct) [PMID 28877994]; GLE1 (IntAct/BioGRID) [PMID 26496610]; GLG1 (IntAct) [PMID 28877994].
SEH1L interacts with GLRX3 (IntAct) [PMID 28877994]; GNA11 (IntAct) [PMID 28877994]; GNA13 (IntAct) [PMID 28877994]; GNAI2 (IntAct) [PMID 28877994]; GNAI3 (IntAct) [PMID 28877994]; GNAQ (IntAct) [PMID 28877994]; GNAS (IntAct) [PMID 28877994]; GNB1 (IntAct) [PMID 28877994]; GNB2 (IntAct/BioGRID) [PMID 28877994, 37689310]; GNPDA1 (IntAct) [PMID 28877994]; GPC1 (IntAct) [PMID 28877994]; GPC3 (IntAct) [PMID 28877994]; GPRC5A (IntAct) [PMID 28877994]; GPRC5C (IntAct) [PMID 28877994]; GSN (IntAct) [PMID 28877994]; GTF2I (IntAct) [PMID 28877994]; GULP1 (IntAct) [PMID 28877994]; H1-2 (IntAct) [PMID 28877994]; H1-5 (IntAct) [PMID 28877994]; H4C1 (BioGRID) [PMID 30804502]; H4C11 (BioGRID) [PMID 30804502]; H4C12 (BioGRID) [PMID 30804502]; H4C13 (BioGRID) [PMID 30804502]; H4C14 (BioGRID) [PMID 30804502]; H4C15 (BioGRID) [PMID 30804502].
SEH1L interacts with H4C16 (BioGRID) [PMID 30804502]; H4C2 (BioGRID) [PMID 30804502]; H4C3 (BioGRID) [PMID 30804502]; H4C4 (BioGRID) [PMID 30804502]; H4C5 (BioGRID) [PMID 30804502]; H4C6 (BioGRID) [PMID 30804502]; H4C8 (BioGRID) [PMID 30804502]; H4C9 (BioGRID) [PMID 30804502]; HADHA (IntAct) [PMID 28877994]; HADHB (IntAct) [PMID 28877994]; HAT1 (IntAct/BioGRID) [PMID 24981860]; HCFC1 (IntAct) [PMID 28877994]; HDLBP (IntAct) [PMID 28877994]; HECW2 (BioGRID) [PMID 24163370]; HELZ (IntAct) [PMID 28877994]; HERC2 (IntAct) [PMID 29426014]; HIP1 (IntAct) [PMID 28877994]; HLA-A (IntAct) [PMID 28877994]; HNRNPA0 (IntAct) [PMID 28877994]; HNRNPA1 (IntAct) [PMID 28877994]; HNRNPA2B1 (IntAct) [PMID 28877994]; HNRNPA3 (IntAct) [PMID 28877994]; HNRNPAB (IntAct) [PMID 28877994]; HNRNPC (IntAct) [PMID 28877994]; HNRNPD (IntAct) [PMID 28877994].
SEH1L interacts with HNRNPDL (IntAct) [PMID 28877994]; HNRNPF (IntAct) [PMID 28877994]; HNRNPH3 (IntAct) [PMID 28877994]; HNRNPK (IntAct) [PMID 28877994]; HNRNPL (IntAct) [PMID 28877994]; HNRNPM (IntAct) [PMID 28877994]; HSD17B4 (IntAct) [PMID 28877994]; HSDL2 (IntAct) [PMID 28877994]; HSP90AA1 (IntAct) [PMID 28877994]; HSP90AB1 (IntAct) [PMID 28877994]; HSP90B1 (IntAct) [PMID 28877994]; HSPA1A (IntAct) [PMID 28877994]; HSPA1B (IntAct) [PMID 28877994]; HSPA5 (IntAct) [PMID 28877994]; HSPA8 (IntAct/BioGRID) [PMID 28877994, 32687490]; HSPA9 (IntAct) [PMID 28877994]; HSPBP1 (IntAct) [PMID 28877994]; HSPD1 (IntAct) [PMID 28877994]; HSPH1 (IntAct) [PMID 28877994]; HYCC1 (IntAct) [PMID 28877994]; IARS1 (IntAct) [PMID 28877994]; IDH1 (IntAct) [PMID 28877994]; IFI16 (BioGRID) [PMID 25693804]; IGF2BP1 (IntAct) [PMID 28877994]; IGF2BP2 (IntAct) [PMID 28877994].
SEH1L interacts with IGF2BP3 (IntAct) [PMID 28877994]; ILF2 (IntAct) [PMID 28877994]; INPP5A (IntAct) [PMID 28877994]; INS (BioGRID) [PMID 32457219]; IQGAP1 (IntAct) [PMID 28877994]; ITM2B (IntAct) [PMID 28877994]; JUP (IntAct) [PMID 28877994]; KCTD3 (IntAct) [PMID 28877994]; KHDRBS1 (IntAct) [PMID 28877994]; KHSRP (IntAct) [PMID 28877994]; KIF20A (BioGRID) [PMID 31586073]; KIF5B (IntAct) [PMID 28877994]; KIN (IntAct) [PMID 28877994]; KLC2 (BioGRID) [PMID 35831314]; KLK3 (BioGRID) [PMID 24981860]; KPNA1 (IntAct) [PMID 28877994]; KPNA3 (IntAct) [PMID 28877994]; KPNB1 (IntAct/BioGRID) [PMID 26496610, 28877994]; KPTN (BioGRID) [PMID 28199306]; LACTB (IntAct) [PMID 28877994]; LAD1 (IntAct) [PMID 28877994]; LAMP1 (BioGRID) [PMID 28199306]; LARP1 (IntAct) [PMID 28877994]; LASP1 (IntAct) [PMID 28877994]; LDHA (IntAct) [PMID 28877994].
SEH1L interacts with LDHB (IntAct) [PMID 28877994]; LGALS8 (IntAct) [PMID 28877994]; LIMA1 (IntAct) [PMID 28877994]; LIMCH1 (IntAct) [PMID 28877994]; LMNA (IntAct/BioGRID) [PMID 28877994, 29568061]; LMNB1 (IntAct) [PMID 28877994]; LMO7 (IntAct) [PMID 28877994]; LRPAP1 (IntAct) [PMID 28877994]; LRPPRC (IntAct) [PMID 28877994]; LRRC59 (IntAct) [PMID 28877994]; LSM11 (IntAct) [PMID 28877994]; LSM14A (IntAct) [PMID 28877994]; LUZP1 (IntAct) [PMID 28877994]; MALSU1 (IntAct) [PMID 28877994]; MAP4 (IntAct) [PMID 28877994]; MAP7D2 (IntAct) [PMID 28877994]; MAPK1 (IntAct) [PMID 28877994]; MAPK14 (IntAct) [PMID 28877994]; MAPT (IntAct) [PMID 26269332]; MARCKS (IntAct) [PMID 28877994]; MARCKSL1 (IntAct) [PMID 28877994]; MATR3 (IntAct) [PMID 28877994]; MCM3 (IntAct) [PMID 28877994]; MCM5 (IntAct) [PMID 28877994]; MDH1 (IntAct) [PMID 28877994].
SEH1L interacts with MDH2 (IntAct) [PMID 28877994]; MED4 (IntAct) [PMID 28877994]; METTL14 (BioGRID) [PMID 36597993]; MFGE8 (IntAct) [PMID 28877994]; MICALL1 (IntAct) [PMID 28877994]; MIOS (IntAct/BioGRID) [PMID 26496610, 28199315]; MISP (IntAct) [PMID 28877994]; MOCOS (IntAct) [PMID 28877994]; MOV10 (IntAct) [PMID 28877994]; MPRIP (IntAct) [PMID 28877994]; MSI2 (IntAct) [PMID 28877994]; MSMB (BioGRID) [PMID 24981860]; MTMR14 (BioGRID) [PMID 27432908, 28675297]; MTUS1 (IntAct) [PMID 28877994]; MTUS2 (IntAct) [PMID 28877994]; MVP (IntAct) [PMID 28877994]; MYC (BioGRID) [PMID 29467282, 35013218, 36424410]; MYH9 (IntAct) [PMID 28877994]; MYL12B (IntAct) [PMID 28877994]; MYL6 (IntAct) [PMID 28877994]; MYO18A (IntAct) [PMID 28877994]; MYO1B (IntAct) [PMID 28877994]; MYO1D (IntAct) [PMID 28877994]; MYO6 (IntAct) [PMID 28877994]; MYOF (IntAct) [PMID 28877994].
SEH1L interacts with NACA (IntAct) [PMID 28877994]; NAGK (IntAct) [PMID 28877994]; NAP1L1 (IntAct) [PMID 28877994]; NAPA (IntAct) [PMID 28877994]; NAPG (IntAct) [PMID 28877994]; NCBP1 (IntAct) [PMID 28877994]; NCBP2 (IntAct) [PMID 26382858]; NCL (IntAct) [PMID 28877994]; NDC1 (IntAct/BioGRID) [PMID 26496610]; NDE1 (IntAct) [PMID 28877994]; NDUFS2 (IntAct) [PMID 28877994]; NECAP1 (IntAct) [PMID 28877994]; NELL2 (IntAct/BioGRID) [PMID 28514442, 33961781]; NFKB1 (IntAct) [PMID 25609649]; NHERF2 (IntAct) [PMID 28877994]; NKX2-1 (BioGRID) [PMID 28192407]; NMRAL1 (BioGRID) [PMID 31796584]; NPM1 (IntAct) [PMID 28877994]; NPRL2 (IntAct/BioGRID) [PMID 23723238, 28199315]; NPRL3 (IntAct) [PMID 28199315]; NRBP2 (IntAct/BioGRID) [PMID 32707033]; NSF (IntAct) [PMID 28877994]; NUDC (IntAct) [PMID 28877994]; NUDCD1 (IntAct) [PMID 29021621]; NUFIP2 (IntAct) [PMID 28877994].
SEH1L interacts with NUMB (IntAct) [PMID 28877994]; NUP107 (IntAct/BioGRID) [PMID 15146057, 17360435, 20676042, 24315095, 24927568, 26496610 and 1 more]; NUP133 (IntAct/BioGRID) [PMID 15146057, 24315095, 26496610, 33961781, 35831314]; NUP153 (IntAct/BioGRID) [PMID 26496610]; NUP155 (IntAct/BioGRID) [PMID 24315095, 26496610]; NUP160 (IntAct/BioGRID) [PMID 22863883, 24315095, 26496610, 35831314]; NUP188 (IntAct/BioGRID) [PMID 24315095, 26496610]; NUP205 (IntAct/BioGRID) [PMID 24315095, 26496610]; NUP210 (IntAct/BioGRID) [PMID 26496610]; NUP214 (IntAct/BioGRID) [PMID 26496610]; NUP35 (IntAct/BioGRID) [PMID 24315095, 26496610]; NUP37 (IntAct/BioGRID) [PMID 22863883, 24315095, 26496610, 35831314]; NUP43 (IntAct/BioGRID) [PMID 22863883, 24315095, 24981860, 26186194, 26391640, 26496610 and 3 more]; NUP62 (IntAct) [PMID 24315095]; NUP85 (IntAct/BioGRID) [PMID 15146057, 24315095, 24927568, 26391640, 26496610, 35831314]; NUP88 (IntAct/BioGRID) [PMID 24315095, 26496610]; NUP93 (IntAct/BioGRID) [PMID 24315095, 26496610]; NUP98 (IntAct/BioGRID) [PMID 26344197, 26496610, 35831314]; NUPR1 (BioGRID) [PMID 32780723]; NWD1 (IntAct) [PMID 28877994]; NXF1 (IntAct/BioGRID) [PMID 26496610]; OAS1 (IntAct) [PMID 28877994]; OAT (IntAct) [PMID 28877994]; OCLN (IntAct) [PMID 28877994]; OCRL (IntAct) [PMID 28877994].
SEH1L interacts with OGT (IntAct) [PMID 28877994]; OLA1 (IntAct) [PMID 28877994]; OSBPL8 (IntAct) [PMID 28877994]; P4HB (IntAct) [PMID 28877994]; PA2G4 (IntAct) [PMID 28877994]; PABPC1 (IntAct) [PMID 28877994]; PACSIN2 (IntAct) [PMID 28877994]; PAICS (IntAct) [PMID 28877994]; PALM (IntAct) [PMID 28877994]; PALM2AKAP2 (IntAct) [PMID 28877994]; PALM3 (IntAct) [PMID 28877994]; PALS1 (IntAct) [PMID 28877994]; PATL1 (IntAct) [PMID 28877994]; PAWR (IntAct) [PMID 28877994]; PBXIP1 (IntAct) [PMID 28877994]; PCBP1 (IntAct) [PMID 28877994]; PCBP2 (IntAct) [PMID 28877994]; PCNA (IntAct) [PMID 28877994]; PCYT1A (IntAct) [PMID 28877994]; PDGFD (IntAct/BioGRID) [PMID 28514442, 33961781]; PDHA1 (IntAct) [PMID 28877994]; PDLIM1 (IntAct) [PMID 28877994]; PDLIM2 (IntAct) [PMID 28877994]; PGD (IntAct) [PMID 28877994]; PGK1 (IntAct) [PMID 28877994].
SEH1L interacts with PHB2 (IntAct) [PMID 28877994]; PHGDH (IntAct) [PMID 28877994]; PICALM (IntAct) [PMID 28877994]; PIK3C2A (IntAct) [PMID 28877994]; PLA2G10 (IntAct/BioGRID) [PMID 28514442]; PLBD1 (IntAct) [PMID 28877994]; PLEKHA4 (BioGRID) [PMID 31091453]; PLEKHA7 (IntAct) [PMID 28877994]; PLEKHG3 (IntAct) [PMID 28877994]; PLEKHM1 (IntAct/BioGRID) [PMID 33452816]; PLIN3 (IntAct) [PMID 28877994]; PLS1 (IntAct) [PMID 28877994]; PLS3 (IntAct) [PMID 28877994]; PNN (IntAct) [PMID 28877994]; POLDIP2 (IntAct) [PMID 28877994]; POM121 (IntAct) [PMID 24315095]; POM121C (IntAct/BioGRID) [PMID 26496610]; PON2 (IntAct) [PMID 28877994]; POTEE (IntAct) [PMID 28877994]; PPA1 (IntAct) [PMID 28877994]; PPL (IntAct) [PMID 28877994]; PPME1 (IntAct) [PMID 28877994]; PPP1CA (IntAct/BioGRID) [PMID 28877994, 29764992]; PPP1CB (IntAct) [PMID 28877994]; PPP1R12A (IntAct) [PMID 28877994].
SEH1L interacts with PPP1R37 (IntAct/BioGRID) [PMID 26496610]; PPP1R9B (IntAct) [PMID 28877994]; PPP2CB (IntAct) [PMID 28877994]; PPP2R1A (IntAct) [PMID 28877994]; PRKACA (IntAct) [PMID 28877994]; PRKAG1 (IntAct) [PMID 28877994]; PRKN (BioGRID) [PMID 35256949, 35509820]; PRMT1 (IntAct) [PMID 28877994]; PRMT5 (IntAct) [PMID 28877994]; PROCR (IntAct) [PMID 28877994]; PRPSAP2 (IntAct) [PMID 28877994]; PRSS8 (IntAct) [PMID 28877994]; PSMC5 (IntAct) [PMID 28877994]; PSMC6 (IntAct) [PMID 28877994]; PSMD11 (IntAct) [PMID 28877994]; PSMD13 (IntAct) [PMID 28877994]; PSMD6 (IntAct) [PMID 28877994]; PSMD7 (IntAct) [PMID 28877994]; PTBP1 (IntAct) [PMID 28877994]; PURA (IntAct) [PMID 28877994]; QARS1 (IntAct) [PMID 28877994]; QPRT (IntAct/BioGRID) [PMID 26186194, 28877994, 33961781]; RAB7A (BioGRID) [PMID 34432599]; RAE1 (IntAct/BioGRID) [PMID 19615732, 28877994]; RAI14 (IntAct) [PMID 28877994].
SEH1L interacts with RALBP1 (IntAct) [PMID 28877994]; RALY (IntAct) [PMID 28877994]; RANBP2 (IntAct/BioGRID) [PMID 24315095, 26496610]; RANGAP1 (IntAct/BioGRID) [PMID 26496610]; RARS1 (IntAct) [PMID 28877994]; RBBP5 (IntAct) [PMID 28877994]; RBM4 (IntAct) [PMID 28877994]; RCN1 (IntAct) [PMID 28877994]; RDX (IntAct) [PMID 28877994]; RECQL4 (BioGRID) [PMID 29229926]; REPS1 (IntAct) [PMID 28877994]; RFC4 (IntAct) [PMID 28877994]; RIGI (BioGRID) [PMID 32513696]; RNH1 (IntAct) [PMID 28877994]; RP2 (IntAct) [PMID 28877994]; RPA1 (BioGRID) [PMID 24332808]; RPA2 (BioGRID) [PMID 24332808]; RPA3 (BioGRID) [PMID 24332808]; RPL4 (IntAct) [PMID 28877994]; RPL5 (IntAct) [PMID 28877994]; RPL6 (IntAct) [PMID 28877994]; RPLP0 (IntAct) [PMID 28877994]; RPN1 (IntAct) [PMID 28877994]; RPRD1B (IntAct) [PMID 28877994]; RPSA (IntAct) [PMID 28877994].
SEH1L interacts with RRBP1 (IntAct) [PMID 28877994]; RSPRY1 (IntAct) [PMID 28877994]; RTF2 (IntAct) [PMID 28877994]; SAFB (IntAct) [PMID 28877994]; SAP25 (BioGRID) [PMID 16449650]; SDC4 (IntAct) [PMID 28877994]; SEC13 (IntAct/BioGRID) [PMID 24315095, 26186194, 26496610, 27194810, 28199315, 28877994 and 3 more]; SEC23A (IntAct) [PMID 28877994]; SEC23B (IntAct) [PMID 28877994]; SEC24C (IntAct) [PMID 28877994]; SEMA7A (IntAct) [PMID 28877994]; SEMG1 (BioGRID) [PMID 24981860]; SEMG2 (BioGRID) [PMID 24981860]; SEPHS1 (IntAct) [PMID 28877994]; SEPTIN2 (IntAct) [PMID 28877994]; SEPTIN7 (IntAct) [PMID 28877994]; SERPINB1 (IntAct) [PMID 28877994]; SERPINH1 (IntAct) [PMID 28877994]; SET (IntAct) [PMID 28877994]; SETD1A (IntAct) [PMID 28877994]; SF1 (IntAct) [PMID 28877994]; SFPQ (IntAct) [PMID 28877994]; SGF29 (IntAct) [PMID 28877994]; SGTA (IntAct) [PMID 28877994]; SH3GL1 (IntAct) [PMID 28877994].
SEH1L interacts with SH3KBP1 (IntAct) [PMID 28877994]; SHKBP1 (IntAct) [PMID 28877994]; SIPA1L3 (IntAct) [PMID 28877994]; SIRT6 (BioGRID) [PMID 34244565]; SLBP (IntAct) [PMID 28877994]; SLC2A1 (IntAct) [PMID 28877994]; SLC2A3 (IntAct) [PMID 28877994]; SLC3A2 (IntAct) [PMID 28877994]; SLX4 (IntAct) [PMID 19596235]; SMN1 (IntAct) [PMID 28877994]; SMN2 (IntAct) [PMID 28877994]; SMPDL3B (IntAct) [PMID 28877994]; SMTN (IntAct) [PMID 28877994]; SNRNP70 (IntAct) [PMID 28877994]; SNW1 (IntAct/BioGRID) [PMID 20467437, 28877994]; SNX9 (IntAct) [PMID 28877994]; SORBS1 (IntAct) [PMID 28877994]; SORBS2 (IntAct) [PMID 28877994]; SORBS3 (IntAct) [PMID 28877994]; SORD (IntAct) [PMID 28877994]; SPECC1 (IntAct) [PMID 28877994]; SPECC1L (IntAct) [PMID 28877994]; SPINT1 (IntAct) [PMID 28877994]; SPTAN1 (IntAct) [PMID 28877994]; SPTBN1 (IntAct) [PMID 28877994].
SEH1L interacts with SQSTM1 (IntAct) [PMID 28877994]; SRC (IntAct) [PMID 28877994]; SRRM2 (IntAct) [PMID 28877994]; SRRT (IntAct) [PMID 28877994]; SSB (IntAct) [PMID 28877994]; SSR1 (IntAct) [PMID 28877994]; STARD10 (IntAct) [PMID 28877994]; STOML2 (IntAct) [PMID 28877994]; STON2 (IntAct) [PMID 28877994]; STRAP (IntAct) [PMID 28877994]; STUB1 (IntAct) [PMID 28877994]; STX3 (IntAct) [PMID 28877994]; SUGP1 (IntAct) [PMID 28877994]; SUGT1 (IntAct) [PMID 28877994]; SUMO1 (IntAct/BioGRID) [PMID 26496610]; SYNCRIP (IntAct) [PMID 28877994]; SYNJ1 (IntAct) [PMID 28877994]; SYNPO (IntAct) [PMID 28877994]; SZT2 (IntAct/BioGRID) [PMID 28199315]; TAB1 (BioGRID) [PMID 33961781]; TALDO1 (IntAct) [PMID 28877994]; TARDBP (IntAct) [PMID 28877994]; TBC1D2 (IntAct) [PMID 28877994]; TBC1D4 (IntAct) [PMID 28877994]; TBL1XR1 (IntAct) [PMID 28877994].
SEH1L interacts with TBL2 (IntAct) [PMID 28877994]; TCEA1 (IntAct) [PMID 28877994]; TCOF1 (IntAct) [PMID 28877994]; TFG (IntAct) [PMID 28877994]; TFRC (IntAct) [PMID 28877994]; THG1L (IntAct) [PMID 28877994]; THOC6 (IntAct) [PMID 28877994]; TIMM50 (IntAct) [PMID 28877994]; TJP1 (IntAct) [PMID 28877994]; TJP2 (IntAct) [PMID 28877994]; TJP3 (IntAct) [PMID 28877994]; TMEM209 (IntAct/BioGRID) [PMID 26496610]; TMEM214 (IntAct/BioGRID) [PMID 26496610]; TMEM43 (IntAct) [PMID 28877994]; TMOD1 (IntAct) [PMID 28877994]; TMOD3 (IntAct) [PMID 28877994]; TMPO (IntAct) [PMID 28877994]; TNKS1BP1 (IntAct) [PMID 28877994]; TNRC6A (IntAct) [PMID 28877994]; TNRC6B (IntAct) [PMID 28877994]; TNS2 (BioGRID) [PMID 28675297]; TOM1 (IntAct) [PMID 28877994]; TOMM40 (IntAct) [PMID 28877994]; TPM1 (IntAct) [PMID 28877994]; TRIM28 (IntAct) [PMID 28877994].
SEH1L interacts with TRIM67 (BioGRID) [PMID 36215168]; TRIOBP (IntAct) [PMID 28877994]; TUBA1B (IntAct) [PMID 28877994]; TUFM (IntAct) [PMID 28877994]; TWF1 (IntAct) [PMID 28877994]; TWF2 (IntAct) [PMID 28877994]; UACA (IntAct) [PMID 28877994]; UBB (IntAct) [PMID 28877994]; UBE2I (IntAct/BioGRID) [PMID 26496610]; UBE2M (BioGRID) [PMID 28581483]; UBXN1 (IntAct) [PMID 28877994]; UNC45A (IntAct) [PMID 28877994]; USP32P2 (BioGRID) [PMID 19615732]; USP5 (IntAct) [PMID 28877994]; USP7 (IntAct) [PMID 28877994]; VCL (IntAct) [PMID 28877994]; VCP (IntAct) [PMID 28877994]; VIL1 (IntAct) [PMID 28877994]; VIM (BioGRID) [PMID 35831314]; VPS26A (IntAct) [PMID 28877994]; VPS37B (IntAct) [PMID 28877994]; VTA1 (IntAct) [PMID 28877994]; WDR1 (IntAct) [PMID 28877994]; WDR18 (IntAct) [PMID 28877994]; WDR24 (IntAct/BioGRID) [PMID 23723238, 26496610, 26972053, 28199315].
SEH1L interacts with WDR5 (IntAct/BioGRID) [PMID 28877994, 37689310]; WDR59 (IntAct/BioGRID) [PMID 26496610, 28199306, 28199315]; WDR77 (IntAct) [PMID 28877994]; WDR82 (IntAct) [PMID 28877994]; XRCC1 (IntAct) [PMID 28877994]; XRCC5 (IntAct) [PMID 28877994]; XRCC6 (IntAct) [PMID 28877994]; XRN1 (IntAct) [PMID 28877994]; XRN2 (IntAct) [PMID 28877994]; YAP1 (IntAct) [PMID 28877994]; YBX1 (IntAct) [PMID 28877994]; YES1 (IntAct) [PMID 28877994]; YWHAE (IntAct) [PMID 28877994]; ZBED1 (IntAct) [PMID 28877994]; ZCCHC3 (IntAct) [PMID 28877994]; ZNF703 (IntAct) [PMID 28877994]; ZRANB1 (BioGRID) [PMID 35944360].
SEH1L is in a complex with AAAS (IntAct) [PMID 12791264, 14681455, 23090414, 24315095, 26416747, 27016207 and 3 more]; AHCTF1 (IntAct) [PMID 12791264, 14681455, 23090414, 24315095, 26416747, 27016207 and 3 more]; DEPDC5 (CORUM) [PMID 23723238]; GLE1 (IntAct) [PMID 12791264, 14681455, 23090414, 24315095, 26416747, 27016207 and 3 more]; MIOS (IntAct/CORUM) [PMID 14681455, 23723238, 28199315]; NDC1 (IntAct) [PMID 12791264, 14681455, 23090414, 24315095, 26416747, 27016207 and 3 more]; NPRL2 (CORUM) [PMID 23723238, 28199315]; NPRL3 (CORUM) [PMID 23723238, 28199315]; NUP107 (IntAct/CORUM) [PMID 12791264, 14681455, 15146057, 23090414, 24315095, 26416747 and 4 more]; NUP133 (IntAct/CORUM) [PMID 12791264, 14681455, 15146057, 23090414, 24315095, 26416747 and 4 more]; NUP153 (IntAct) [PMID 12791264, 14681455, 23090414, 24315095, 26416747, 27016207 and 3 more]; NUP155 (IntAct) [PMID 12791264, 14681455, 23090414, 24315095, 26416747, 27016207 and 3 more]; NUP160 (IntAct/CORUM) [PMID 12791264, 14681455, 15146057, 23090414, 24315095, 26416747 and 4 more]; NUP188 (IntAct) [PMID 12791264, 14681455, 23090414, 24315095, 26416747, 27016207 and 3 more]; NUP205 (IntAct) [PMID 12791264, 14681455, 23090414, 24315095, 26416747, 27016207 and 3 more]; NUP210 (IntAct) [PMID 12791264, 14681455, 23090414, 24315095, 26416747, 27016207 and 3 more]; NUP214 (IntAct) [PMID 12791264, 14681455, 23090414, 24315095, 26416747, 27016207 and 3 more]; NUP35 (IntAct) [PMID 12791264, 14681455, 23090414, 24315095, 26416747, 27016207 and 3 more]; NUP37 (IntAct/CORUM) [PMID 12791264, 14681455, 15146057, 23090414, 24315095, 26416747 and 4 more]; NUP42 (IntAct) [PMID 12791264, 14681455, 23090414, 24315095, 26416747, 27016207 and 3 more]; NUP43 (IntAct/CORUM) [PMID 12791264, 14681455, 15146057, 23090414, 24315095, 26416747 and 4 more]; NUP50 (IntAct) [PMID 12791264, 14681455, 23090414, 24315095, 26416747, 27016207 and 3 more]; NUP54 (IntAct) [PMID 12791264, 14681455, 23090414, 24315095, 26416747, 27016207 and 3 more]; NUP58 (IntAct) [PMID 12791264, 14681455, 23090414, 24315095, 26416747, 27016207 and 3 more]; NUP62 (IntAct) [PMID 12791264, 14681455, 23090414, 24315095, 26416747, 27016207 and 3 more].
SEH1L is in a complex with NUP85 (IntAct/CORUM) [PMID 12791264, 14681455, 15146057, 23090414, 24315095, 26416747 and 4 more]; NUP88 (IntAct) [PMID 12791264, 14681455, 23090414, 24315095, 26416747, 27016207 and 3 more]; NUP93 (IntAct) [PMID 12791264, 14681455, 23090414, 24315095, 26416747, 27016207 and 3 more]; NUP98 (CORUM) [PMID 15146057]; POM121 (IntAct) [PMID 12791264, 14681455, 23090414, 24315095, 26416747, 27016207 and 3 more]; RAE1 (IntAct) [PMID 12791264, 14681455, 23090414, 24315095, 26416747, 27016207 and 3 more]; RANBP2 (IntAct) [PMID 12791264, 14681455, 23090414, 24315095, 26416747, 27016207 and 3 more]; SEC13 (IntAct/CORUM) [PMID 12791264, 14681455, 15146057, 23090414, 23723238, 24315095 and 6 more]; SZT2 (CORUM) [PMID 28199315]; TPR (IntAct) [PMID 12791264, 14681455, 23090414, 24315095, 26416747, 27016207 and 3 more]; WDR24 (IntAct/CORUM) [PMID 14681455, 23723238, 28199315]; WDR59 (IntAct/CORUM) [PMID 14681455, 23723238, 28199315].